Organism: Mus musculus
Source: miEAA, NPInter precursor

microRNAs (1):
mmu-mir-223

microRNA set: NONMMUG034267
